# Plasmacytoid dendritic cell(pDC), Undefined, Basal cell carcinoma

Organism: Homo sapiens
Source: CellMarker 2.0
Tissue: Undefined
Condition: Basal cell carcinoma

Marker genes (1):
- CLEC4C (C-type lectin domain family 4 member C): experiment (PMID 31359002, 33868792)

Cell Ontology: CL:0000784
Papers: Clonal replacement of tumor-specific T cells following PD-1 blockade. Nature medicine 2019 (PMID 31359002) | Investigating Mechanisms of Response or Resistance to Immune Checkpoint Inhibitors by Analyzing Cell-Cell Communications in Tumors Before and After Programmed Cell Death-1 (PD-1) Targeted Therapy: An Integrative Analysis Using Single-cell RNA and Bulk-RNA Sequencing Data. Oncoimmunology 2021 (PMID 33868792)
